Organism: Pseudomonas aeruginosa PAO1
Source: Gene Ontology annotations
Aspect: molecular function
Evidence codes: IBA biological aspect of ancestor; IEA electronic annotation

Genes annotated directly (1):
- PA1958 (transporter): enables, IEA; IBA

GO term: nicotinamide riboside transmembrane transporter activity
Enables the transfer of nicotinamide riboside, which is a pyridine-3-carboxamide covalently bonded to a ribose sugar, from one side of a membrane to the other.
Identifier: GO:0034257
Parent terms: is a nucleoside transmembrane transporter activity
